CTD-3195I5.1
Homo sapiens, miEAA, NPInter mature

microRNAs (11):
hsa-miR-106a-3p, hsa-miR-125a-3p, hsa-miR-125b-5p, hsa-miR-208a-3p, hsa-miR-208b-3p, hsa-miR-296-3p, hsa-miR-3184-3p, hsa-miR-382-5p, hsa-miR-423-5p, hsa-miR-499a-3p, hsa-miR-7-2-3p
